Gene set: ZBTB34 human tf ARCHS4 coexpression
Species: Homo sapiens
Database: Enrichr library ARCHS4 TFs Coexp
Set type: genes whose expression correlates most with the named gene across public RNA-seq samples
Resource: http://amp.pharm.mssm.edu/archs4

Genes (299):
TMEM71, FRAT2, BCL6, WIPF1, STK40, TREM1, EPHA1, ZFP92, SIGLEC5, SLC45A4, VNN3P, CYTH4, HRH2, MPZL2, BST1, MCM9, LRRC25, FFAR2, DPEP2, TMEM140, IL17RA, ZSWIM6, HCLS1, TECPR2, CCR3,
SACK1D, MAP3K1, APAF1, LCP1, DOK3, CLEC12B, ALOX5, IL6R, RPRD2, FGL2, CASP4, MYO1F, TXNIP, PIK3CD, ICAM3, RASGRP4, FAM157A, HLA-E, KRT17P7, MGAT4A, PLBD1, FCGR3B, AQP9, FCGR3A, LILRA2,
CEACAM3, JAM3, KIF22, DENND3, RP11-177A2.5, COG5, FAM124B, FIRRM, MNDA, SLC12A6, P2RY13, R3HDM4, ITGB2, GMIP, TLR2, CARD8, LILRA6, VASP, NCF1C, ADGRG3, PDZD9, ARHGAP30, RPL23AP6, NCF4, SPDYA,
IQGAP1, TLR6, TMEM154, EED, MMP25, LILRA1, GNA13, FMNL1, C9orf72, RELT, NADK, SPI1, SIRPB1, GPSM3, XPO6, MCL1, CLEC12A, PGS1, SLC6A6, IQGAP2, ARHGAP15, TM6SF1, FPR2, KRT17P5, RAB32,
GRK2, PLCB2, TREML3P, NFAM1, SEMA4D, PRKCD, MTPN, CTSS, LDLRAD2, CXCR1, IGSF6, BUB1B, EPB41, CLEC4D, ZWILCH, PBX2, GALK2, MEGF9, CYP4F3, FAM111A, USP37, CD300LB, VNN2, LYN, BACH1,
NCF2, RPLP0P7, ATG16L2, NPAP1P3, ABTB1, TLR4, B3GNT8, DTX3L, GEN1, PATL1, DOCK11, IGF2R, CR1, ROCK1, OGFRL1, IKZF1, C1RL, RASSF2, HK3, MEFV, ADAM8, SP3, RASSF3, TBXAS1, UBAC1,
PPTC7, RP11-693N9.2, PMS2P10, SMCHD1, ARAP1, RYBP, RPL36AP53, USP16, DOCK2, SLX4, PECAM1, TMEM164, C19orf38, USP15, ARHGAP25, PTPRJ, STX11, DNAH17, WAS, RIPOR2, NIBAN1, GCA, SMCR8, SLC12A9, CCNHP1,
NUFIP2, HCK, SSH2, LRRK2, DDX17, AOAH, KDM7A, AC074141.3, ADGRE3, PTAFR, TCEA1P2, MXD1, PICALM, EVI2B, CTA-313A17.3, PPP1R18, ACBD3, CH17-264B6.4, CFP, RPL7AP64, ITGAX, SIGLEC14, ANKRD13A, ARHGAP27, ADGRE2,
CSF3R, AC098824.6, FPR1, LYST, CELF2, NBEAL2, MAP3K3, NLRC4, FGD3, PREX1, SORL1, RP11-737O24.3, TACC1, TOP2B, CXCR2, ARRB2, TLR1, ADGRE1, RNF149, LILRB3, CLEC7A, SPOPL, HLA-B, ADGRE5, VMA21,
AP5B1, ALG1L9P, PLXNC1, NCOA4, SIRPB2, CPPED1, TLR8, CD244, THOC1, KRTAP12-3, FRAT1, TNFRSF10C, THEMIS2, OR52K3P, ZNF439, DOCK8, CSF2RB, GHC-210E9.2, STAT5B, NHSL2, PIK3CG, TTC1, RESF1, SMAP2, NCF1,
AGO4, PPM1M, SIGLEC9, CYBB, CDC42SE1, FRMD4B, JAML, ARHGAP9, GLT1D1, SH3BP2, PTPRC, AC018755.18, DYSF, NOD2, CENPC, ZNF275, GIMAP8, SOCS4, PROK2, TRANK1, STIMATE-MUSTN1, LITAF, MPEG1, ERBIN, ATL2,
FGR, STK4, UBA52P6, DPYD, MAX, ZDHHC18, GAB2, FCGR1BP, IRAK3, RP11-3D23.1, C5AR1, NCF1B, ATP5MGP4, TK2, ITGAM, CHST15, HCG27, MTND5P32, DCAF8, RAD51AP1, FYB1, FANCD2P2, KAT6A, VSIR
